GO term: core mediator complex
Species: Mus musculus
Database: Gene Ontology annotations
Description: A protein complex that interacts with the carboxy-terminal domain of the largest subunit of RNA polymerase II and plays an active role in transducing the signal from a transcription factor to the transcriptional machinery. The core mediator complex has a stimulatory effect on basal transcription, and contains most of the same subdomains as the larger form of mediator complex -- a head domain comprising proteins known in Saccharomyces as Srb2, -4, and -5, Med6, -8, and -11, and Rox3 proteins; a middle domain comprising Med1, -4, and -7, Nut1 and -2, Cse2, Rgr1, Soh1, and Srb7 proteins; and a tail consisting of Gal11p, Med2p, Pgd1p, and Sin4p -- but lacks the regulatory subcomplex comprising Ssn2, -3, and -8, and Srb8 proteins. Metazoan core mediator complexes have similar modular structures and include homologs of yeast Srb and Med proteins.
Identifier: GO:0070847
Synonyms: C mediator complex; S mediator complex
Parent terms: is a RNA polymerase II transcription regulator complex
Aspect: cellular component
Evidence codes: IBA biological aspect of ancestor; IEA electronic annotation; ISO sequence orthology

Genes annotated directly (3):
- Med19 (mediator complex subunit 19): part of, ISO
- Med25 (mediator complex subunit 25): part of, ISO
- Med9 (mediator complex subunit 9): part of, IBA; ISO

Genes annotated directly: part of, IEA; ISO (13):
Med1, Med10, Med11, Med16, Med21, Med22, Med23, Med24, Med27, Med28, Med29, Med30, Med7

Genes annotated directly: part of, IBA; IEA; ISO (10):
Med14 Med15 Med17 Med18 Med20 Med26 Med31 Med4 Med6 Med8
